PRDM6 (PR/SET domain 6)
Homo sapiens, ChIP-Atlas target genes

Method: ChIP-seq peaks within 1 kb of the transcription start site, averaged over public experiments; at most 1,000 genes are listed

Genes ranked by mean peak score (1000):
RANBP3L, CPN2, HOXC5, IL17F, ATF6, MTUS1, EFNA5, HOXB3, CREM, SLC38A1, VIM, GPBP1, GLIS1, CDC42BPA, MRPS15, MPC2, DCAF6, KIAA0319, LIMA1, PDE4B, ABLIM1, NHSL1, HOXB4, HOXA9, ADAM9,
GJA1, TCF4, ASPH, HOXC6, HP1BP3, TES, SCGB1A1, DNAJB4, NRARP, LY6K, SERTAD4, CMKLR2, GNAI1, UACA, SMAD3, HELLS, THAP10, LRRC49, PLEKHG1, PDE4D, TSPAN12, ACP3, SLC11A2, ELF1, SPAG9,
RSRC1, SPTSSA, LIN28B, GNB4, MRTFA, SINHCAF, QSER1, CMC2, MAP2K5, SUN1, SLC7A11, PRSS23, FOXA1, CISD1, HOXA3, DCAF8, TTI2, EPC1, REPIN1, WHR1, DXO, GCNT2, RUFY3, GSTCD, DIAPH1,
AP3S1, TRPC1, ATP11C, ID2, ECPAS, KRT13, USP54, AMBN, IGF2BP3, MAP7, BAHCC1, H2BC13, H2AC13, TOB1, MXRA7, VAV3, SIRT4, AGTPBP1, FHL1, HOXB7, GALNT5, CHRNA9, MFSD6, RBM27, KIAA1217,
OTULINL, H2BC5, FOXP2, EPRS1, SIAH1, SMOC1, SESN1, PROCR, PRKAA2, NCOA7, SYDE2, GOLPH3, SGK3, DNAJC12, CPVL, CHN2, TBC1D1, IFT74, YJU2B, MEF2C, CD55, TXNRD1, NR2F1, GFRA3, ANKRD28,
ATP2C1, CLCN3, SLC30A10, IFI44L, PIP4K2A, MECOM, HOXB8, HES1, ADD3, REEP3, JMJD1C, MEOX1, FSTL1, USP44, SPIRE1, NEBL, UBE2J1, CPEB2, MCC, CDKN2C, ZNF438, PBK, ZNF608, RPL27, DUSP6,
ZNF227, EML1, CBFA2T2, MED25, WDR74, ETHE1, SRFBP1, AIG1, ITM2B, FIGN, ARHGEF12, EYA1, TTC23, TNFAIP8, CDK17, ADAR, TBL1X, ZBTB10, DEPP1, IGFL4, IL6ST, ACOT7, NAV2, GNPAT, FSAF1,
GBA1, BTN2A2, ADPRHL1, NEDD4, PTBP3, VGLL4, RAPGEF4, PRDM10, LMNTD1, TLX1, EXTL2, TTC21B, CYP4X1, CEP120, KCTD15, ZC3H12C, ITPRIP, TPD52, PDE7B, TLE4, SARS1, CHN1, TRAF3IP2, CFL2, ANP32E,
TLE3, PHACTR4, BMF, PLAUR, ZEB2, CREB5, PIP4K2B, MAT2B, UQCC6, ZDBF2, WBP4, PTPN13, PLD1, MYOF, PPP2R5C, FMN1, PREPL, CAMKMT, PRKG1, OSBPL8, LRCH2, YES1, CLU, TLE2, MDM2,
CFLAR, ANKRD40, FDFT1, HSBP1L1, GXYLT2, ACACA, MBNL1, GDF5, TBC1D9, EFCAB14, COQ5, CCDC198, ZMYND8, APAF1, ARHGAP24, TRIM38, SYNE3, SECISBP2, RAD54B, FSBP, FBXO27, GLRX, SASH1, RNF19A, CACHD1,
PROSER2, CARD6, NT5C2, TAF15, ITPKB, HOXD8, TNFRSF19, COX20, CNKSR3, MAN2A1, NEK1, HOXC4, ALX1, EXPH5, MAB21L3, MORF4L1, HOXB13, DLC1, RABGAP1L, FABP2, ARG2, RGS12, HAUS5, C8orf88, ZFP91,
LPXN, CLASP2, ARNT, NUP54, H2BC11, H2AC11, CEP112, GREB1, NBR1, SLC7A2, NDUFS7, LMO4, MAPRE2, HBP1, CDK15, ARID1B, TMT1A, AGPAT4, TAF8, ATF7IP, WDR44, STAG1, RIT1, USP11, NFKB1,
PSMG1, GSN, ILF2, CDKN2A, ZFX, XXYLT1, PTPRK, PLPP3, GULP1, TLCD1, SPRED2, NEK8, NACA, DNAJC5, STAT3, LRRC31, TUBB, SLC20A2, TIA1, PM20D2, ISG15, HEATR5A, GPM6B, MYPN, HOXA5,
NUDT9, CREBL2, SEMA3C, PSMA2, AHCYL1, MCUB, GLUD1, SH3BP4, JARID2, ZNF285CP, ACTRT3, DCP1B, CDK1, ZBTB42, REXO2, POLDIP3, SSBP1, DUT, CELF2, RAB6A, GRB10, SKAP2, POLR2J3, ZBTB20, PKIA,
MARK1, DACH1, ABI1, SPECC1, CCDC6, NDE1, DTNA, ZBTB25, TMEM94, ECH1, GCNT1, CEP162, ZFC3H1, TM2D1, THAP2, MIOS, RPS29, TBX18, SETBP1, H3C15, H3C14, AKT2, PPP3CC, PLS3, ALOXE3,
TNPO1, BAZ2B, DLG2, SLC37A3, RBM42, TCP11L2, PCIF1, ZBTB18, KCTD6, ZNF510, PANK1, ARIH1, WASHC4, DHRS3, C17orf58, PUM2, LIPH, ADARB1, RCAN1, DNAH12, COX7A2L, BANP, KLHL15, ZAR1L, SPOP,
LOC100129484, BRD2, BRCA2, AFDN, PHACTR2, CASP7, RPRD2, DERL1, SOWAHA, RFWD3, MET, BRWD1, C10orf105, PCDH18, FNDC3A, RERE, HOXD3, ANXA1, FEZF1, ARL17B, ARL17A, AIRIM, SHC4, GABARAPL1, SLC16A1,
RASA1, CUL1, ARAF, LARP4, HERC5, SLC49A4, HSPBAP1, TIPRL, TIAM2, PSORS1C1, OGA, NFE2L2, HOXB6, ANK3, MS4A8, BACH1, H2BC4, H2AC6, DDX21, HNRNPH2, CLOCK, CENPI, TSPYL4, TSHZ1, DSE,
DIS3L, TMEM267, ARL14, ZBTB7C, TPP2, TFPI, COBLL1, SLC1A3, TMED7-TICAM2, TMED7, APOLD1, POLR2B, NOA1, AOPEP, TXK, SMG5, IFRD1, C18orf32, CALD1, TOMM34, KLRC2, ZNF827, CA5B, YAP1, TRPC4AP,
MAF, HEXA, RFFL, SRP9, TBC1D15, RAB9A, VCF1, SOS2, PTPRG, CDC42, RBBP5, EP400, RUFY1, RPF1, GTF2F2, SH3BGRL2, RASA3, COMMD4, SYPL2, PAX6, FBXL2, CSRNP3, ANKH, PTCH1, ZNF503,
TBPL1, PIPOX, GSPT1, EMX2, POLG2, HIPK3, TRPS1, GNAL, SNAPC5, UBXN2A, RAB11B, KLF14, CLN3, COPS4, SH3RF2, TASOR, STRA6, OSBPL9, MBNL2, KIF11, CDIPT, AZI2, AKT3, HOXB9, NME8,
KLKB1, SORBS1, ATL2, ABCD2, TGFB3, SLC17A1, TRIP6, ERG, VNN2, CTNNA1, UGT8, TMCO6, CD24, LGR5, SLC13A4, MICALL1, RASAL2, H4C3, PCBD2, RCAN2, ZFP36L1, DDIT4, GPR146, FAM193B, GRB2,
ZNF789, LSM4, EPHA7, TMEM259, DENND4A, CASP8AP2, PSMD14, TEX19, SLU7, HINFP, TMOD3, LOX, PPP2R2A, HOXA4, MAK, USP6NL, EIF2S3, ARID5B, CNIH4, RNF217, TNFSF18, RPH3AL, PCGF2, HSPA4L, H4C4,
DNAJC3, MTAP, AJUBA, H3C6, LIPI, CYTH1, RHBDD2, IKZF5, FAIM, XPO1, SF3A3, PEAK1, ZNF576, LAMP1, IRGQ, ESM1, CDCA7, ALCAM, ALPK1, MAZ, CUEDC1, NAB1, ZC2HC1C, ACYP1, TIPARP,
SMAD4, SIRAL2, CCPG1, PIERCE2, ARID3B, WWP2, CSTF2T, PRRG4, BEST1, BCAR3, TMEM263, PTPRD, GRHL3, FBXW7, BAIAP2, TMCC3, NRAP, INPP4B, GTF2H4, FDPS, TSC22D4, SATB1, RGS16, AARSD1, MPV17L2,
CDCA7L, SLC26A7, C19orf53, NEDD4L, IQGAP3, ZMYND11, PLCE1, HES4, ACVR1, HMGN4, CENPW, SDCBP, PRRT1, PPT2, NALCN, SYCP2L, SEMA6A, TRMO, SYNPO, POLR3A, PLCH1, ANKRD13B, ZNF805, POLR3E, PKIB,
H2AC21, SKIDA1, FREM2, CCDC33, EVI5, LIMCH1, H4C15, H4C14, WASHC2C, MAST4, WASHC2A, MTARC1, NUP155, TNIK, RAD52, AURKAIP1, MXI1, H4C5, KGD4, C1R, AP1M1, PRICKLE1, ABRACL, ZNF302, RPN2,
MSL2, MROH8, RNF145, AK4, KLF7, CBLB, STOML3, MBD2, LRP6, MTA3, PLAGL1, H2BC21, PLAC8, ICA1L, STMP1, MTMR10, CSTF3, FNDC3B, EIF4A2, SRI, ABCG2, GLYATL1, PAXBP1, VWA8, NABP1,
ZNF221, STON1, TRIP4, SYTL3, ZKSCAN2, SCARB1, PPP3R1, NR2F2, EBF1, PRMT5, ING4, CASC3, TMEM59, TNRC6B, ARHGAP19, PAFAH2, NUF2, CREB3L2, ZNF562, HADHB, HADHA, PLAT, MAP2K6, DNMBP, MAGOHB,
ADAMTS6, TCF3, PRDM2, REV3L, IKZF3, BEND3, HIF1AN, CCDC124, EFR3A, YJU2, NME1-NME2, NME1, GREM2, ZNF335, TMEM100, C2CD5, RFX1, CENPH, ZNF235, MTF2, CARHSP1, KDSR, FOXI3, MADD, FOXJ3,
BCL9, PJVK, KNL1, RPS10-NUDT3, RPS10, HOXC9, SZRD1, RBL1, CUL2, SLC38A9, CYP19A1, ASF1A, PLD3, GADD45A, C19orf47, USP9X, STX12, SGF29, SUV39H2, SMAP2, MRPS18C, HELQ, SSH2, RBM47, PAF1,
NPL, MARCKS, DNAJB12, ZBTB45, C15orf61, TRIM16L, MED23, ST3GAL3, CDIP1, BLOC1S1, ZNF449, SEMA6D, RPS26, MTRFR, BRPF3, RGMA, DHPS, ST13, H2BC26, H2AC25, ERAP2, BLOC1S5, TMX4, HEMK2, MYNN,
PAMR1, OPRM1, MYL6, FAM13A, TM7SF3, KAT5, COMT, SOS1, MARCHF7, CCDC80, C12orf57, ILF3, HNRNPD, GPN3, FAM216A, PCNP, DMXL1, AKAP10, TCEAL8, SEC24D, OCIAD1, UROS, SMG8, RACK1, LRIG3,
EPB41L2, DCT, CEACAM21, BCCIP, STAT6, RAB5B, FAM3C, CNTROB, ADRB1, KCTD3, SLC4A4, MBP, ITFG2, CDK12, HSD17B13, ODAD2, FAABTP, KDM3A, HHAT, PANK2, DSTYK, CKAP2L, BAZ2A, AURKB, ACOT9,
KDM5C, ENAH, BPTF, ZBTB38, SLC25A23, SCAPER, HNRNPC, AP1G1, ZNF793, STMND1, RMDN3, TTC1, PRC1, DLL3, WTAP, SOD2, PPP1R12B, MTREX, HOXB5, DHX29, PRKAG2, OSBPL1A, GADL1, BUB1, ATOH1,
POLR2M, PEX39, ZNF571, ZNF540, SMAD7, ZNF585A, CAMKK1, THBS4, FKBP7, ALDOA, LTBP1, LIMS1, DLX6, CCNI, AP3S2, ZBTB40, TRIP12, PEX2, FBXO36, PHF5A, DHX16, ACO2, SSBP2, RRP15, MDK,
EIF4G3, CHRNA5, CDC14B, RAB3GAP2, MCIDAS, CELF1, UBAP1, SAMD13, PRDX3, MRTFB, LGALS8, TCP11L1, RAI14, ZNF593, TMEM184C, MDM4, LEPROTL1, C1orf232, YARS1, WDR13, SUPT16H, SRP68, S100PBP, MTIF3, ZNF292,
UIMC1, SYBU, TUBA1A, HOXD11, SNRNP35, RBIS, PUS10, VPS45, TPR, SLC33A1, ODR4, NEO1, ITIH4, GAA, DVL2, ARRDC4, SMARCD2, PDE4A, PA2G4, ZNF529, ZNF382, PPARG, MBIP, IRAK1BP1, ZNF106,
TACO1, VMAC, TRAF4, SENP1, PFKM, NDUFA11, KDM1A, ADIPOR1, ZSWIM7, ZNF839, ZNF566, TTC19, DCTN4, VPS33A, USP38, USE1, SEMA3A, NRG4, NOC4L, MTBP, MRPL13, LRP2BP, H3C4, H2AC7, GLUL,
DDX51, CDC5L, ATAD2, SNRPB, SLC26A11, SGSH, BAX, ARHGEF7, AP2A1, TSNAX, CCDC97, ZDHHC2, RPS27, MRPL38, L3HYPDH, GET4, CNPY1, C1GALT1C1L, TGIF1, MAST2, GABARAP, EPHX4, UTS2, PIK3R4, OXR1
